microRNA set: GO0015485 cholesterol binding
Species: Homo sapiens
Database: miEAA, miRWalk GO mature

microRNAs (26):
- hsa-let-7a-5p
- hsa-miR-103a-3p
- hsa-miR-124-3p
- hsa-miR-1303
- hsa-miR-186-5p
- hsa-miR-192-5p
- hsa-miR-193b-3p
- hsa-miR-199a-5p
- hsa-miR-19a-3p
- hsa-miR-212-3p
- hsa-miR-215-5p
- hsa-miR-26a-5p
- hsa-miR-26b-5p
- hsa-miR-27a-3p
- hsa-miR-324-5p
- hsa-miR-335-5p
- hsa-miR-33a-5p
- hsa-miR-33b-5p
- hsa-miR-34b-5p
- hsa-miR-34c-5p
- hsa-miR-500a-3p
- hsa-miR-613
- hsa-miR-7-5p
- hsa-miR-758-3p
- hsa-miR-92a-3p
- hsa-miR-98-5p
